GOBP_DNA_REPLICATION
Mus musculus, MSigDB 2026.2.Mm, GO biological process

DNA replication

Exact source: GO:0006260

Members (271):
Actl6a, Actr5, Actr8, Adra2a, Afg2a, Afg2b, Ager, Aicda, Airim, Aktip, Ankrd17, Asf1a, Atad5, Atf1, Atg7, Atm, Atr, Atrx, Bard1, Baz1a, Blm, Bod1l, Brca1, Brca2, Brpf3,
Cacybp, Carm1, Ccna2, Ccne1, Ccne2, Cdc42, Cdc45, Cdc6, Cdc7, Cdk1, Cdk2, Cdk9, Cdt1, Cenps, Cenpx, Chrac1, Cinp, Ciz1, Cst3, Ctc1, Dach1, Dbf4, Ddx11, Dhx9, Dna2,
Dnaja3, Dnajc2, Donson, Dscc1, Dtl, Dynll1, E2f7, E2f8, E4f1, Egfr, Ehmt2, Eme1, Eme2, Endog, Enpp7, Ereg, Esco1, Esco2, Etaa1, Exd2, Exo1, Faap20, Faf1, Fam111a, Fancm,
Fbh1, Fbxo5, Fen1, Fgfr1, Fhit, Fzr1, Gen1, Gins1, Gins2, Gins3, Gins4, Gli1, Gli2, Gmnc, Gmnn, Grwd1, Gtpbp4, Hcrt, Helb, Hltf, Id3, Il6, Ilkap, Ing5, Ino80,
Ino80b, Ino80c, Ino80d, Ino80e, Inppl1, Jade1, Jade2, Jade3, Jun, Kat7, Kctd13, Khdc3, Kin, Kmt5a, Lig1, Lig3, Mad2l2, Map2k4, Mapk15, Mapk8, Mas1, Mcidas, Mcm10, Mcm2, Mcm3,
Mcm4, Mcm5, Mcm6, Mcm7, Mcm9, Mcmbp, Mcrs1, Meaf6, Met, Mettl4, Mgme1, Mms22l, Mre11a, Msh2, Mtnap1, Mus81, Nbn, Nfrkb, Noc3l, Npm1, Npm2, Nucks1, Nuggc, Obi1, Ooep,
Orc1, Orc2, Orc3, Orc4, Orc5, Orc6, Parp1, Parp10, Pclaf, Pcna, Pdgfb, Pds5a, Pola1, Pola2, Pold1, Pold2, Pold3, Pold4, Poldip2, Pole, Pole2, Pole3, Pole4, Polg, Polg2,
Polh, Poli, Polk, Poln, Polq, Prim1, Prim2, Primpol, Prkdc, Rac1, Rad17, Rad18, Rad50, Rad51, Rad51c, Rbbp6, Rbbp8, Recql, Recql4, Recql5, Rev1, Rev3l, Rfc1, Rfc2, Rfc3,
Rfc4, Rfc5, Rfwd3, Rnaseh1, Rnaseh2a, Rnf126, Rny3, Rpa1, Rpa2, Rpa3, Rpain, Rrm1, Rrm2b, Rtel1, Ruvbl1, Ruvbl2, Samhd1, Senp2, Setmar, Shmt1, Sin3a, Slx4, Smarca5, Smarcal1, Smc3,
Sprtn, Ssbp1, Stn1, Tbrg1, Terf1, Tfpt, Ticrr, Timeless, Tipin, Tk1, Tk2, Tnfaip1, Tonsl, Top1, Top1mt, Topbp1, Traip, Trex1, Trp53, Tspyl2, Twnk, Tyms, Ube2b, Ube2n, Ube2v1,
Ube2v2, Uchl5, Ucn, Upf1, Usp37, Vcp, Wapl, Wdhd1, Wdr18, Wiz, Wrn, Wrnip1, Xrcc3, Yy1, Zbtb1, Zbtb38, Zfp365, Zfp830, Zmpste24, Zpr1, Zranb3
